structural heart defects and renal anomalies syndrome
Homo sapiens, GenCC gene-disease validity submissions

Identifier: MONDO:0044321

Genes (1):
- TMEM260 (transmembrane protein 260): strong (autosomal recessive, Labcorp Genetics (formerly Invitae)) PMID:28318500; strong (autosomal recessive, PanelApp Australia) PMID:28318500; strong (autosomal recessive, G2P) PMID:28318500; supportive (autosomal recessive, Orphanet) PMID:34612517 PMID:37186866
